# miconazole

Organism: Homo sapiens
Source: DSigDB
Evidence: ChEMBL activity

Targets (6):
- CYP1A2 (cytochrome P450 family 1 subfamily A member 2): AC50 1258.93 nM
- CYP2C19 (cytochrome P450 family 2 subfamily C member 19): Potency 25.1 nM; AC50 25.12 nM
- CYP2C9 (cytochrome P450 family 2 subfamily C member 9): AC50 316.23 nM; Potency 316.2 nM
- CYP2D6 (cytochrome P450 family 2 subfamily D member 6 (gene/pseudogene)): AC50 1000.0 nM; Potency 1000.0 nM
- CYP3A4 (cytochrome P450 family 3 subfamily A member 4): AC50 501.19 nM; Potency 501.2 nM
- KDM4A (lysine demethylase 4A): Potency 39810.7 nM
